Organism: Homo sapiens
Source: DisGeNET, all sources
Class: Mental or Behavioral Dysfunction

Score 0.3 or more (45):
SLC6A4, HTR7, NPY1R, APP, CNR1, CRH, CRHR1, CRP, DRD2, FMR1, NPY, TNF, NPS, ADORA2A, SLC6A3, GLO1, CACNA1C, MECP2, CARTPT, DISC1, CRHR2, FOS, GABRA2, SERPINA1, GRM8,
MIF, UCN, SHANK1, MIR34A, CHRNA5, CHRNB2, DNMT1, GNB1, HTR1A, IFNA2, MAPT, MDK, OXT, PAM, TG, EOMES, MAGI2, RAI1, DIXDC1, TAFA2

Score 0.1 to 0.3 (52):
- HTR2C (5-hydroxytryptamine receptor 2C)
- ESR2 (estrogen receptor 2)
- HTR1B (5-hydroxytryptamine receptor 1B)
- AVPR1B (arginine vasopressin receptor 1B)
- HDAC2 (histone deacetylase 2)
- HCN1 (hyperpolarization activated cyclic nucleotide gated potassium channel 1)
- ADRA2A (adrenoceptor alpha 2A)
- DNMT3B (DNA methyltransferase 3 beta)
- L1CAM (L1 cell adhesion molecule)
- NCOR1 (nuclear receptor corepressor 1)
- KDM3B (lysine demethylase 3B)
- PDE4B (phosphodiesterase 4B)
- ADCY2 (adenylate cyclase 2)
- APOE (apolipoprotein E)
- KLK3 (kallikrein related peptidase 3)
- ARSD (arylsulfatase D)
- ZFHX3 (zinc finger homeobox 3)
- AVP (arginine vasopressin)
- OPN1SW (opsin 1, short wave sensitive)
- BDNF (brain derived neurotrophic factor)
- CCK (cholecystokinin)
- COMT (catechol-O-methyltransferase)
- ESR1 (estrogen receptor 1)
- FAAH (fatty acid amide hydrolase)
- FKBP5 (FKBP prolyl isomerase 5)
- GAD1 (glutamate decarboxylase 1)
- GAD2 (glutamate decarboxylase 2)
- NR3C1 (nuclear receptor subfamily 3 group C member 1)
- IL1B (interleukin 1 beta)
- IL6 (interleukin 6)
- KRT7 (keratin 7)
- LTBP3 (latent transforming growth factor beta binding protein 3)
- MAOA (monoamine oxidase A)
- OXTR (oxytocin receptor)
- RAD51 (RAD51 recombinase)
- SUOX (sulfite oxidase)
- TAL1 (TAL bHLH transcription factor 1, erythroid differentiation factor)
- SOX13 (SRY-box transcription factor 13)
- MFAP3L (microfibril associated protein 3 like)
- EDIL3 (EGF like and discoidin domains 3)
- PTPRT (protein tyrosine phosphatase receptor type T)
- GIGYF2 (GRB10 interacting GYF protein 2)
- SCLY (selenocysteine lyase)
- CNGB3 (cyclic nucleotide gated channel subunit beta 3)
- ATF7IP (activating transcription factor 7 interacting protein)
- TPH2 (tryptophan hydroxylase 2)
- RDUR (RIG-I dependent antiviral response regulator RNA)
- SDK1 (sidekick cell adhesion molecule 1)
- COPD (Pulmonary disease, chronic obstructive, severe early-onset)
- ARSI (arylsulfatase family member I)
- NPSR1 (neuropeptide S receptor 1)
- OR8A1 (olfactory receptor family 8 subfamily A member 1)

Score below 0.1, mostly text-mined (742):
CECR, LEP, POMC, GAL, LINC02210-CRHR1, BRCA1, GRM5, HCRT, RGS2, TAC1, TSPO, HTR2A, IL10, LOC110806262, CHRNA4, CYP2D6, DRD4, STX2, SMS, SNCA, WASF1, WASF2, C1QL1, SIRT1, SMIM20,
PSS, ALDH2, AMY1A, AMY1B, AMY1C, BCHE, IGF1, INSRR, SMCP, NR3C2, NGF, PAEP, TSPAN31, THAS, ADIPOQ, CLOCK, NANS, MOCOS, ZC4H2, DTNBP1, TMEM132D, ACACA, ADCYAP1, ADRA2B, CCKBR,
DBI, EDN1, ELK3, FGF2, HCRTR1, HSD11B2, NOS1, NUCB2, OPRM1, CFP, PRL, WAS, GALR2, APLN, BMS1, COPE, ACAD8, RLN3, ASIC1, ADCYAP1R1, ADH1B, ADRA1A, AGT, ANK3, BRCA2,
BRS3, CALM1, CALM2, CALM3, CNR2, CTNNB1, CYP2C19, DNASE1L3, DRD3, EDNRA, FLT4, GCG, GLI2, GPR42, GTF2I, HTT, HTR3A, CXCL8, IDO1, MME, P2RX7, SERPINE1, SERPINB2, PROS1, PVALB,
SAT1, SST, SSTR4, TACR1, TPH1, PICALM, PKD2L1, LPAR2, TBX4, BAG3, SNAP91, CXCR6, WASF3, SEPHS1, PDSS1, MZB1, ACKR3, GER, EBPL, OSR1, MCIDAS, BDNF-AS, ACHE, AGTR1, FAS,
AR, ARSA, AVPR1A, BCL2, CALCA, CASP1, CREB1, CTNND2, DAO, DBH, ACE, DMTN, FGD1, FKBP4, GABRA6, GABRG2, GDNF, GHSR, GPER1, GRIA1, GRN, GSK3B, GSTM1, HTR6, CFI,
IFNG, IGFBP2, IL1A, IL18, STMN1, LEPR, LPP, MC1R, MC4R, MCL1, MMP9, MTR, MSMB, MT-CO2, NFKB2, NPC1, NTF3, NTRK2, PAFAH1B1, CNTN3, ABCB1, PLAG1, MAPK3, MAPK8, PSMD9,
PTGS2, PTMA, PTMAP4, REST, S100A10, S100B, CCL3, SGCA, SHBG, SLC1A1, SLC6A1, SLC6A2, SLC18A2, SOD1, STAT3, TH, TIA1, TLR2, TP53, TRPM2, TSC2, UGT2B15, UMOD, YWHAE, PER3,
ENDOU, SGCE, ADAMTS2, NPEPPS, NR1D1, IKBKE, ALYREF, RAPGEF3, RBM14, FST, BTG3, SDS, WDHD1, MGLL, ARC, SF3B1, KANK2, TSKU, SMR3A, CACYBP, APOBEC3C, PSAT1, TET2, DLGAP3, DCLRE1C,
PINK1, SPX, UBXN11, TP53INP1, UCN3, NLRP3, EXOSC6, TSACC, RSS, OR2AG1, ASXL1, SLC17A8, ANKK1, CPP, PHOBS, MIR219A1, MDD1, MIR488, RBM14-RBM4, MTCO2P12, STIN2-VNTR, ABAT, ADM, ADORA1, PARP1,
ADRB2, AGRP, AGTR2, ALAD, ALB, ALDH1A1, ALOX15, ALPL, AMD1, AMD1P2, ANGPT2, AOAH, APC, AQP6, ATM, B2M, BNIP3, BPI, SERPING1, VPS51, CAMK2G, CAPN1, CAST, CASP2, CAT,
CCKAR, CD6, CD34, CDK5, CDKN2A, CGA, CHGA, CHRM3, CHRNA2, CHRNA7, CISH, CNP, CNTF, KLF6, CORT, CPD, CPM, CREM, CRHBP, CRY1, CRY2, CRYGD, CSF1, CSF1R, CSTA,
CTRL, CUX1, CYBB, CYP1A2, CYP2B6, CYP2E1, CYP17A1, DAP, DCX, DDC, AKR1C1, DIO3, DLX4, DPYSL2, DRD1, RCAN1, DUSP2, DYRK1A, EEF1A2, EIF4E, EIF4EBP1, ENO1, ENPEP, EP300, EPHA5,
EPHB1, EPHB2, EPRS1, ERBB4, EYA1, EZH2, F2R, F9, FAP, FBN1, FDPS, FES, FGF9, FGFR3, FOXG1, FLNA, FLNB, FOLH1, FMR1, FSHMD1A, NR5A1, GAST, GABPA, GABRA5, GALNS,
GATA4, GFAP, GHRH, CBLIF, GJB2, GLI3, GLP1R, GNAS, GNRHR, MCHR1, GPR26, GPX4, GRIA2, GRIK1, GRIN2B, GRP, GSR, GSTP1, GSTT1, GUCY2C, GYPA, CFH, NRG1, HLA-B, HMGN1,
HNRNPU, HOXB8, HOXD13, HRAS, HES1, HSPA1B, HSPG2, IGF2, IGFBP3, IL1RN, IL2, IL13, IL15RA, IL17A, IRF6, JAG2, JAK2, KCNS1, KIF22, KPNA1, KTN1, LCN2, LGALS3, LIPA, LPA,
LSAMP, MAOB, MAP6, MEN1, MMP2, MMP12, MPI, MPO, MST1, MT3, MTHFR, MT-ND2, MT-ND6, RNR2, MVD, MYD88, MYH9, MYT1, NEUROD2, NF2, NFE2L2, NHS, NQO2, NOS2, NOTCH1,
NPAS2, NPPA, NPTX2, NPY2R, NPY5R, NRAS, NT5E, NTRK3, OAS3, OAT, TBC1D25, OCA2, OPRK1, P2RX4, P4HB, PAWR, PBX1, PC, SERPINA5, PCYT1A, PDE2A, PDE4A, PEG3, PENK, PER1,
VIT, PITX2, PLTP, PLXNA2, PMM2, PNN, PPARG, PREP, MAPK1, MAP2K5, PSPN, PRODH, PSEN1, PSMB6, PSMB8, PYY, PSPH, PTK7, PTPN1, PTPRZ1, PTPRZ2, RAC1, REG1A, REN, RGS1,
RIEG2, RIT1, RORA, RPE65, RPS4Y1, RPS19, RYR1, S100A1, S100A12, SCN1A, SCT, CCL4, CCL11, CXCL12, SDHD, SET, PMEL, SLC1A2, SLC1A3, SLC22A2, SMPD1, SRC, SRD5A1, STXBP3, SYP,
TACR3, TCN1, TCOF1, TDO2, NR2F1, TGFA, TGFB1, THOP1, TIMP1, TNFAIP3, TP73, TPO, TRH, TRPC5, TTC1, TTN, TWIST1, TYMS, NR1H2, VHL, VIP, TRPV1, LAT2, XK, YY1,
GHS, FXR1, MIA, BAS, DGCR6, SYN3, SRPX, GALR3, CPZ, MKNK1, USO1, NPFF, PSMG1, AKR1C3, CES2, TMEM11, NR1I2, SPHK1, MBD2, BAIAP3, SELENBP1, AIFM1, SYNGR1, SLC33A1, GPR55,
TAOK2, QKI, HOMER2, HOMER1, MAGED1, TMEM59, BCAR1, PPM1F, SART3, HDAC4, RBM8A, CCS, CASP8AP2, HCN4, TENM1, GPHN, RIDA, SIGMAR1, CITED2, GPNMB, NXF1, UNC13B, GNLY, SLCO1B1, CAMKK2,
CD226, NRG3, CPLX1, ALDH1L1, PDE10A, HPSE, SLC26A1, CPSF4, FASTK, RAPGEF4, CIT, CD160, PARK7, PHB2, NLGN4Y, NLRP1, DKK1, TPX2, IGSF9B, TTLL5, PHF8, KDM6B, NBEAL2, ARHGEF9, SYNE1,
NCS1, TARDBP, OTP, SEC14L2, SMUG1, TSSK2, PRND, PANX1, FBXO7, TPSG1, NIPBL, PART1, SOSTDC1, SLITRK5, PTPN22, NPTN, SND1, B3GAT1, PDE7B, HPGDS, PCSK1N, DLL1, REM1, FLVCR1, PYCARD,
CD274, PADI1, KCNIP3, FOXP3, ADIPOR1, ZDHHC9, LEF1, TLR7, RXFP3, SIRT6, RASD1, ASB1, GHRL, INPP5K, ADA2, TLR9, NLGN3, CCHCR1, P4HTM, AHI1, NDE1, CC2D1A, ULK4, CDCA8, BLOC1S4,
CHDH, ZDHHC7, IFT122, MBD5, ALLC, CPAP, EAF2, USE1, GABRQ, SLC50A1, CTNNBL1, SLC2A9, LXN, SLC17A7, PELI1, NDRG2, CASKIN1, NLGN2, GRHL3, ZNF462, GOLPH3, SIL1, CIAO3, CPEB1, PDIA2,
RAPH1, UBE2Z, DLK2, DUSP26, EFHD2, PAGR1, SLC52A2, MANEA, EHMT1, CPED1, TET1, PPP1R2C, SLC38A1, DOCK8, ARHGAP24, TSSK1B, TMPRSS13, ASCC2, KISS1R, PPP1R9B, CAPS2, LMLN, CREB3L1, ZNF804A, PRDM6,
BATF2, LRRK2, INO80C, LYPD6, TAAR1, SLC32A1, BPIFA2, CBLN4, FGFBP3, PWAR1, CBLN2, ZNF92, CENPV, C9orf72, CACNA1G-AS1, NPAS4, LAMA1, MT1DP, NANOS1, MALAT1, MIRLET7D, MIR124-1, MIR137, MIR15A, MIR22,
MIR34B, MIR330, MIR338, MBOAT4, LINC00273, MIR579, MIR663A, FAAHP1, CCR2, ZGLP1, LINC01672, MIR4717, PGR-AS1, LOC102723971, TEMPS, CERNA3, FMR1-IT1

Disease: Anxiety Disorders
UMLS: C0003469
